GO0007154 cell communication
Homo sapiens, miEAA, miRWalk GO mature

microRNAs (71):
- hsa-let-7a-5p
- hsa-let-7b-5p
- hsa-let-7e-5p
- hsa-miR-1-3p
- hsa-miR-100-5p
- hsa-miR-101-3p
- hsa-miR-103a-3p
- hsa-miR-107
- hsa-miR-10a-5p
- hsa-miR-10b-5p
- hsa-miR-1180-3p
- hsa-miR-122-5p
- hsa-miR-1229-3p
- hsa-miR-124-3p
- hsa-miR-125a-5p
- hsa-miR-128-3p
- hsa-miR-1301-3p
- hsa-miR-130b-3p
- hsa-miR-132-3p
- hsa-miR-142-3p
- hsa-miR-145-5p
- hsa-miR-148b-3p
- hsa-miR-149-5p
- hsa-miR-151a-5p
- hsa-miR-155-5p
- hsa-miR-15a-5p
- hsa-miR-15b-5p
- hsa-miR-16-5p
- hsa-miR-17-5p
- hsa-miR-186-5p
- hsa-miR-192-5p
- hsa-miR-193b-3p
- hsa-miR-196b-5p
- hsa-miR-197-3p
- hsa-miR-19b-3p
- hsa-miR-20a-3p
- hsa-miR-21-5p
- hsa-miR-215-5p
- hsa-miR-24-3p
- hsa-miR-26b-5p
- hsa-miR-27b-3p
- hsa-miR-28-3p
- hsa-miR-28-5p
- hsa-miR-29c-3p
- hsa-miR-30a-5p
- hsa-miR-30c-5p
- hsa-miR-324-5p
- hsa-miR-328-3p
- hsa-miR-331-3p
- hsa-miR-335-5p
- hsa-miR-339-5p
- hsa-miR-33a-5p
- hsa-miR-340-5p
- hsa-miR-34a-5p
- hsa-miR-370-3p
- hsa-miR-375-3p
- hsa-miR-376a-5p
- hsa-miR-378a-3p
- hsa-miR-409-3p
- hsa-miR-423-5p
- hsa-miR-484
- hsa-miR-615-3p
- hsa-miR-652-3p
- hsa-miR-7-5p
- hsa-miR-744-5p
- hsa-miR-9-5p
- hsa-miR-92a-3p
- hsa-miR-93-5p
- hsa-miR-95-3p
- hsa-miR-96-5p
- hsa-miR-98-5p
